Organism: Homo sapiens
Source: Harmonizome dataset DisGeNET Gene-Disease Associations
Set type: disease
Association: gene-disease associations curated from genetic association studies
Measurement: genetic association by data aggregation from genome-wide association and other genetic association studies

Genes (25):
STK11, EPCAM, CDX2, DPYD, TNFSF13B, COL1A2, FUT4, MUC2, ABCB1, LPA, MMP2, CDK9, WRN, MET, CEACAM3, GUCY2C, DOCK1, CEACAM7, CEACAM5, APC, PSG2, FLT1, FLT4, ING1, PLOD1

Gene list: Gastrointestinal Carcinoma
A gastrointestinal system cancer that has_material_basis_in epithelial cells. (Human Disease Ontology, DOID_0050922)
Link: https://www.disgenet.org/browser/0/1/0/C0151544
